Serpinf2
Mus musculus, miEAA, miRTarBase mature

microRNAs (8):
- mmu-miR-105
- mmu-miR-1251-5p
- mmu-miR-1927
- mmu-miR-290a-3p
- mmu-miR-292a-3p
- mmu-miR-344f-3p
- mmu-miR-467a-5p
- mmu-miR-881-3p
